Organism: Homo sapiens
Source: miEAA, miRTarBase mature

microRNAs (78):
- hsa-miR-6836-5p
- hsa-miR-6785-3p
- hsa-miR-520c-3p
- hsa-miR-625-5p
- hsa-miR-548ba
- hsa-miR-6891-5p
- hsa-miR-3170
- hsa-miR-520e-3p
- hsa-miR-6778-3p
- hsa-miR-520d-3p
- hsa-miR-6855-5p
- hsa-miR-519d-3p
- hsa-miR-6760-3p
- hsa-miR-92a-2-5p
- hsa-miR-7151-3p
- hsa-miR-5196-5p
- hsa-miR-302b-3p
- hsa-miR-106a-5p
- hsa-miR-342-3p
- hsa-miR-4725-3p
- hsa-miR-302c-3p
- hsa-miR-548ag
- hsa-miR-302d-3p
- hsa-miR-3928-5p
- hsa-miR-4731-5p
- hsa-miR-5589-5p
- hsa-miR-3919
- hsa-miR-766-5p
- hsa-miR-6803-3p
- hsa-miR-4436b-3p
- hsa-miR-6081
- hsa-miR-302e
- hsa-miR-6780b-5p
- hsa-miR-4533
- hsa-miR-3665
- hsa-miR-302a-3p
- hsa-miR-6879-5p
- hsa-miR-136-3p
- hsa-miR-526b-3p
- hsa-miR-372-3p
- hsa-miR-193b-5p
- hsa-miR-6796-3p
- hsa-miR-6770-5p
- hsa-miR-512-3p
- hsa-miR-3173-3p
- hsa-miR-6795-5p
- hsa-miR-7843-5p
- hsa-miR-328-5p
- hsa-miR-124-3p
- hsa-miR-106b-5p
- hsa-miR-216b-3p
- hsa-miR-6132
- hsa-miR-373-3p
- hsa-miR-150-5p
- hsa-miR-548ai
- hsa-miR-4271
- hsa-miR-520a-3p
- hsa-miR-17-5p
- hsa-miR-4428
- hsa-miR-6806-3p
- hsa-miR-570-5p
- hsa-miR-7155-5p
- hsa-miR-186-3p
- hsa-miR-1229-3p
- hsa-miR-6880-3p
- hsa-miR-6887-5p
- hsa-miR-7109-5p
- hsa-miR-20b-5p
- hsa-miR-4438
- hsa-miR-6885-5p
- hsa-miR-520h
- hsa-miR-520b-3p
- hsa-miR-4747-5p
- hsa-miR-93-5p
- hsa-miR-20a-5p
- hsa-miR-6735-5p
- hsa-miR-520g-3p
- hsa-miR-4632-5p

microRNA set: CAVIN1
